PMC3594231-pone.0057799.s001.docx-9-ENSG00000131408 NR1H2
Homo sapiens, Enrichr library Rummagene transcription factors

Study: PMC3594231
Set type: gene sets mined from supplementary tables of open-access papers
Resource: https://rummagene.com/

Genes (118):
DR1 MCM3 SMC3 BAG3 MLF1 MAP1LC3B2 S100A6 ST7 GALNT3 CDC7 ALPL NCBP2 CRYAB ETV1 STK17B IL6R SYNCRIP KPNA2 METTL5 SNRPG BTG2 SOX11 UCHL5 SNRPGP15 PTGS2
LRRFIP1 SOX9 CNBP KPNA1 ACOT1 S100A8 MCM6 RIOX2 BUB1 GGPS1 ARPC5 S100B FBXO5 PTBP2 SOX2 MME SLC27A2 DDX18 EPRS1 PSMA6 SPR MYCBP BAG2 LTBP1 CDKN1A
DDX1 CREB1 ABLIM1 RBMX CDCA7 SLC20A1 ANP32E YBX1 FSTL1 FBXO11 TNNC1 EPAS1 HDAC2 MAPK12 NCBP2L LAMC2 BEX2 SORBS1 RRAGD EHD3 PAPOLA LDLR ACOT2 ACADL EMC3
POLE2 BEX1 CCNH TAL1 DDX25 CAPN2 SLC16A1 PRUNE1 ECHS1 CCNT2 NMD3 SIX4 JMJD6 CDC42EP3 SPAST ARL4C S100A11 ACSL4 UMPS RIDA PEX13 LRP2 TMEM45A PSMB4 SDHC
ACYP2 ACVR1 MAP1LC3B ITGA6 HS2ST1 DNAJB6 CD2AP GJB3 PSRC1 MLX B3GNT2 KIFAP3 TNFAIP6 PTGER3 SMC4 SOAT1 TIA1 GPX7
